Set: Kinetochore
Species: Homo sapiens
Database: Enrichr library Jensen COMPARTMENTS
Set type: proteins located in a subcellular compartment
Resource: http://compartments.jensenlab.org/

Genes (125):
- AHCTF1 (AT-hook containing transcription factor 1)
- ANAPC16 (anaphase promoting complex subunit 16)
- APC (APC regulator of Wnt signaling pathway)
- BIRC5 (baculoviral IAP repeat containing 5)
- BOD1 (biorientation of chromosomes in cell division 1)
- BOD1L2 (biorientation of chromosomes in cell division 1 like 2)
- BUB1 (BUB1 mitotic checkpoint serine/threonine kinase)
- BUB1B (BUB1 mitotic checkpoint serine/threonine kinase B)
- BUB3 (BUB3 mitotic checkpoint protein)
- CBX5 (chromobox 5)
- CCNB1 (cyclin B1)
- CENPA (centromere protein A)
- CENPC (centromere protein C)
- CENPE (centromere protein E)
- CENPF (centromere protein F)
- CENPH (centromere protein H)
- CENPI (centromere protein I)
- CENPK (centromere protein K)
- CENPM (centromere protein M)
- CENPN (centromere protein N)
- CENPO (centromere protein O)
- CENPS (centromere protein S)
- CENPT (centromere protein T)
- CENPU (centromere protein U)
- CENPV (centromere protein V)
- CENPW (centromere protein W)
- CFDP1 (chromatin remodeling protein CFDP1)
- CHAMP1 (chromosome alignment maintaining phosphoprotein 1)
- CKAP5 (cytoskeleton associated protein 5)
- CLASP1 (cytoplasmic linker associated protein 1)
- CLASP2 (cytoplasmic linker associated protein 2)
- CLIP1 (CAP-Gly domain containing linker protein 1)
- CSNK1A1 (casein kinase 1 alpha 1)
- DCTN1 (dynactin subunit 1)
- DCTN2 (dynactin subunit 2)
- DCTN3 (dynactin subunit 3)
- DCTN5 (dynactin subunit 5)
- DCTN6 (dynactin subunit 6)
- DSN1 (DSN1 component of MIS12 kinetochore complex)
- DYNC1I1 (dynein cytoplasmic 1 intermediate chain 1)
- DYNC1LI1 (dynein cytoplasmic 1 light intermediate chain 1)
- DYNLL1 (dynein light chain LC8-type 1)
- DYNLT3 (dynein light chain Tctex-type 3)
- ECD (ecdysoneless cell cycle regulator)
- ERCC6L (ERCC excision repair 6 like DNA helicase)
- FBXO28 (F-box protein 28)
- GPATCH11 (G-patch domain containing 11)
- INCENP (inner centromere protein)
- ITGB3BP (integrin subunit beta 3 binding protein)
- KANSL1 (KAT8 regulatory NSL complex subunit 1)
- KAT2B (lysine acetyltransferase 2B)
- KAT8 (lysine acetyltransferase 8)
- KIF18A (kinesin family member 18A)
- KIF22 (kinesin family member 22)
- KIF2B (kinesin family member 2B)
- KIF2C (kinesin family member 2C)
- KNL1 (kinetochore scaffold 1)
- KNSTRN (kinetochore localized astrin (SPAG5) binding protein)
- KNTC1 (kinetochore associated 1)
- LRWD1 (leucine rich repeats and WD repeat domain containing 1)
- MAD1L1 (mitotic arrest deficient 1 like 1)
- MAD2L1 (mitotic arrest deficient 2 like 1)
- MEAF6 (MYST/Esa1 associated factor 6)
- MIS12 (MIS12 kinetochore complex component)
- MIS18BP1 (MIS18 binding protein 1)
- MTBP (MDM2 binding protein)
- NDC80 (NDC80 kinetochore complex component)
- NDE1 (nudE neurodevelopment protein 1)
- NDEL1 (nudE neurodevelopment protein 1 like 1)
- NEK2 (NIMA related kinase 2)
- NSL1 (NSL1 component of MIS12 kinetochore complex)
- NUDCD2 (NudC domain containing 2)
- NUF2 (NUF2 component of NDC80 kinetochore complex)
- NUP107 (nucleoporin 107)
- NUP133 (nucleoporin 133)
- NUP37 (nucleoporin 37)
- NUP43 (nucleoporin 43)
- NUP85 (nucleoporin 85)
- ORC2 (origin recognition complex subunit 2)
- PAFAH1B1 (platelet activating factor acetylhydrolase 1b regulatory subunit 1)
- PHF2 (PHD finger protein 2)
- PHF6 (PHD finger protein 6)
- PINX1 (PIN2 (TERF1) interacting telomerase inhibitor 1)
- PLK1 (polo like kinase 1)
- PMF1 (polyamine modulated factor 1)
- PPP1CC (protein phosphatase 1 catalytic subunit gamma)
- PPP1R12A (protein phosphatase 1 regulatory subunit 12A)
- PSEN1 (presenilin 1)
- PSEN2 (presenilin 2)
- RANGAP1 (Ran GTPase activating protein 1)
- RASSF2 (Ras association domain family member 2)
- REC8 (REC8 meiotic cohesin complex component)
- SEH1L (SEH1 like nucleoporin)
- SEPTIN2 (septin 2)
- SEPTIN6 (septin 6)
- SEPTIN7 (septin 7)
- SGO1 (shugoshin 1)
- SGO2 (shugoshin 2)
- SIN3A (SIN3 transcription regulator family member A)
- SKA1 (spindle and kinetochore associated complex subunit 1)
- SKA2 (spindle and kinetochore associated complex subunit 2)
- SKA3 (spindle and kinetochore associated complex subunit 3)
- SMC1A (structural maintenance of chromosomes 1A)
- SPAG5 (sperm associated antigen 5)
- SPC24 (SPC24 component of NDC80 kinetochore complex)
- SPC25 (SPC25 component of NDC80 kinetochore complex)
- SPDL1 (spindle apparatus coiled-coil protein 1)
- SPOUT1 (SPOUT domain containing methyltransferase 1)
- SS18L1 (SS18L1 subunit of BAF chromatin remodeling complex)
- STRA13
- SUGT1 (SGT1 assembly cochaperone of MIS12 kinetochore complex)
- SUMO3 (small ubiquitin like modifier 3)
- TEX14 (testis expressed 14, intercellular bridge forming factor)
- TP53BP1 (tumor protein p53 binding protein 1)
- TPR (translocated promoter region, nuclear basket protein)
- TRAPPC12 (trafficking protein particle complex subunit 12)
- TTK (TTK protein kinase)
- WDR43 (WD repeat domain 43)
- WDR81 (WD repeat domain 81)
- XPO1 (exportin 1)
- ZNF207 (zinc finger protein 207)
- ZNF276 (zinc finger protein 276)
- ZW10 (zw10 kinetochore protein)
- ZWILCH (zwilch kinetochore protein)
- ZWINT (ZW10 interacting kinetochore protein)
